Organism: Aspergillus nidulans FGSC A4
Source: Gene Ontology annotations
Aspect: molecular function
Evidence codes: IBA biological aspect of ancestor; IEA electronic annotation

Genes annotated directly (1):
- ANIA_06032: enables, IBA; IEA

GO term: dihydropteroate synthase activity
Catalysis of the reaction: 2-amino-4-hydroxy-6-hydroxymethyl-7,8-dihydropteridine diphosphate + 4-aminobenzoate = diphosphate + dihydropteroate.
Identifier: GO:0004156
Parent terms: is a transferase activity, transferring alkyl or aryl (other than methyl) groups
